Organism: Homo sapiens
Source: Enrichr library Virus-Host PPI P-HIPSTer 2020
Set type: human proteins that interact, or are predicted to interact, with a virus or viral protein
Resource: http://phipster.org/

Genes (19):
RBX1 STAT1 CUL4A YWHAB YWHAE FN1 ATM CTNNB1 HSP90AA1 DDB1 GRB2 SFN STAT3 YWHAG YWHAQ YWHAH YWHAZ SRC CLTC

Set: Parainfluenza virus 5 V protein (gene: V/P)
